Organism: Mus musculus
Source: miEAA, GO Annotations indirect mature

microRNAs (2):
mmu-miR-124-3p, mmu-miR-136-5p

microRNA set: DNA end binding (GO:0045027)
